Organism: Homo sapiens
Source: Harmonizome dataset TISSUES Text-mining Tissue Protein Expression Evidence Scores
Set type: tissue
Association: protein-tissue associations from automated text-mining of biomedical literature
Measurement: association by text-mining

Genes (191):
SFTPC, ABCA3, PROS2P, SFTPB, SFTPD, FGF7, LPCAT3, SFTPA1, SCGB1A1, RAB38, NKX2-1, SFTPA2, SFTA3, LPCAT1, ANXA7, SCNN1A, CCL26, CAT, CEBPD, CCL24, MED27, DNAH8, SOD2, ARL5A, ABCA12,
IFNL1, HPS4, ARL14, SCNN1B, RGMB, PTHLH, AQP5, ERRFI1, HPS1, FGF10, NGLY1, FOXJ1, UNC13C, ANXA2, PRMT2, CRTAC1, CYP2B6, LAMB2, GABRP, TGFB1, FOXM1, PCNA, SH3GLB1, SLC34A2, MUC1,
ABHD2, ULK2, SCP2, CHKA, CYP20A1, GNPAT, FASLG, TSPO, SCNN1G, FOXA1, DOK3, TNF, SOD3, SNAP23, LYNX1, DECR1, PODXL, IL1B, TLR4, NFE2L3, LRRC38, GRHL2, SCGB3A2, CKAP4, LRBA,
FN1, PCYT1B, CASP3, POR, CLDN18, KAT8, CCR3, ECI1, SREBF1, ANXA8, ALB, PLA2G1B, STX2, QSOX1, NSF, CUBN, PLAGL2, AKR7A3, PDPN, TM4SF1, SETD7, ITGB6, CDS2, ACTB, MYL9,
CCL11, ANXA4, FGF1, ACRBP, ACTG1, KRT8, CYP1A1, G6PC3, XBP1, SPTLC2, ALPG, ALPL, ALPP, KLHL17, GSTA3, AQP4, CTSZ, GSTA4, GSTA2, GSTA1, PLTP, PRDX6, LYZ, SCAP, PPARG,
DGKZ, CFHR1, DGKA, NAPA, CCL3, SZRD1, ERN1, GAPDH, CAV1, CTSB, HOXB3, UNC13D, VAMP8, UNC13A, UNC13B, CCL8, DUOX1, HMOX1, GLG1, IL33R, LTBP3, DUOXA1, DNTT, LAMA5, TMPRSS11D,
NAPSA, CARM1, LTBP2, KRT18, FLOT2, INS, TICAM2, SREBF2, TP53, HIF3A, NBPF1, STYK1, CCL2, PMP2, FOXA2, CXCL2, NFKB2, ITGAM, LAMC2, BDH1, MRPL58, ICOSLG, SLC20A2, DNMT3B, DSP,
CRYZ, IL1A, ATF4, PTPN3, DSPP, GPX5, CCNB2, PRDM2, PRSS8, ULK1, CTSH, GPX4, PCYT1A, GPX1, NTRK2, P2RY2

Gene set: alveolar cell type ii
Pleomorphic cells of the pulmonary alveolar epithelium that secrete surfactant and are distinguished by abundant cytoplasm containing numerous lipid-rich multilamellar bodies. (BRENDA Tissue and Enzyme Source Ontology, BTO_0000538)
